Organism: Homo sapiens
Source: ChEA3 tissue library, all tissues
Content: genes co-expressed with the factor in samples of this tissue

Co-expressed genes (300):
RP13-140E4.1, ZSCAN21, NRAS, PHF13, VN1R87P, RP1-152L7.5, CBX2, NCAPG, IRX1, NAA50, SOX3, CCDC140, RHEB, TEAD4, CDCA5, CTD-2218G20.1, RPS7, COX6CP13, ATAD2, RP11-283C24.2, CCT3, MYBL2, UNG, CCT2, ZMYND19,
BCL2L12, RFC3, ZFP64, DSCC1, CENPV, RPSA, RP11-227H15.7, CENPH, RNPS1, URB2, CSE1L, UOX, RP5-1052M9.1, IRX3, LRPPRC, CCT4, EFNA4, RPS15AP12, RPS10, CDC25A, RP11-384C12.1, RPS15A, PPM1G, CSDE1, AF277315.13,
FBXW11, BYSL, CTD-3066C23.1, TRIM37, SLC39A1, TOP1, RP11-173G21.1, MCM8, BBS4, FBXO5, MTHFD2, MELK, ODC1, AC007365.4, CTPS1, SMC3, CCT6A, RACK1, AC078899.3, PRMT6, GLO1, VDAC2, RCN2, TRMT2B, ETF1,
PACC1, HSD17B7P2, RMND1, TMEM183A, SAE1, EXO1, RAN, RPLP0, PTPN9, PAICSP6, NIPA2, SPAG5, FAM168B, KPNB1, RARS1, PRIM1, RPS17, BRIP1, SLC25A3, YRDC, IGF2BP2, NOP56P2, RPL7A, SPATS2, DCPH1,
CCNB1IP1, PPIA, RAD51, SUZ12, GRIN3A, ATF4, FTSJ3, HSPD1, ZNF496, PYCR1, SMG8, USP1, PPP6C, RPL17, E2F1, SQLE, XPO5, CCNA2, DCAF4L2, RRM2, DHCR7, RUMY4, CCDC117, NME2, NAA30,
DHX9, PAICS, RFC5, RRP1B, EBF3, CENPN, RPL6, WDR43, PPP1R8, PLCE1, GSX2, ATMIN, ILDR2, UBL4A, ZBTB9, LUZP4, FEN1, YWHAE, CAMSAP2, UBE3C, NME1, PSPH, MAPRE1, PDIA6, YTHDF1,
GCSH, LRRC20, TET1, UBQLN4, FUNDC2, SSX2B, IPO7, SLC5A6, PDPN, SACK1D, XRCC5, NDC1, RAD54L, SLC32A1, CNN3, RP11-562A8.1, PLEKHB2, DDIAS, PSMD8, CCT5, POP7, LTAP1, SRSF1, HSPA4, RAD23B,
FYTTD1, MRPL12, TUBA1B, NUP188, IPO5, PAX7, QPRT, HNRNPK, LSM2, CBX3, HNRNPF, MRTO4, PATL1, GTF3C4, RPS15AP38, PSME3, NUP133, RPL7AP33, WAPL, RAD51AP1, CCDC47, MRPS2, AC069154.4, NUDT15, UBA2,
XPO1, DCTN2, MRPL11, RP11-10K17.3, SLC30A6, HAX1, LSM4, LARP4, SSX2, KRT10-AS1, CTNNAL1, VRK1, GCSHP5, GARS1, AEN, XRCC1, EIF3B, AHCY, HNRNPC, ACTR5, DIABLO, LYPLA1, IGSF5, ZNF93, PSMB7,
MAFG, POLR2D, PTP4A1, KRT18P13, RP11-478C6.4, TNPO1, DCUN1D5, TYMS, SMARCA5, SDC2, NTAQ1, SLC16A1, HSPA9, GMNN, PTPN12, ABCF1, PPIF, PCNA, PRMT5, MAGEF1, DHFR, RPL6P21, RPL22L1, RPL17P25, MARS1,
CHEK1, STRAP, VPS25, MTIF2, PPP1CC, CDC6, IGDCC3, GPR20, ATIC, GNPDA1, UBAC1, RPL4, TRAP1, LRRC42, SPG21, PRDX1, SPATA24, RP11-382A20.3, TUBB, MAD2L1, SHCBP1, LMBR1, POLA2, HNRNPAB, RANBP1,
SFXN1, JPT2, RPL8, KIF2C, FASTKD4, LIN28B, EIF5, DDIT4L, PPAT, HOXC13, SLC25A13, AUNIP, HORMAD1, SLC3A2, DCLRE1B, CDKN1A, ABCE1, EME1, SMC4, TMSB15A, NOLC1, PUS7, TP53BP2, PHB1, HDGF

Transcription factor: E2F6 (E2F transcription factor 6)
